NONHSAG051321
Homo sapiens, miEAA, NPInter mature

microRNAs (24):
hsa-miR-130a-3p, hsa-miR-130b-3p, hsa-miR-19b-1-5p, hsa-miR-28-3p, hsa-miR-301a-3p, hsa-miR-301b-3p, hsa-miR-302a-3p, hsa-miR-302b-3p, hsa-miR-302d-3p, hsa-miR-302e, hsa-miR-3139, hsa-miR-3666, hsa-miR-372-3p, hsa-miR-373-3p, hsa-miR-409-5p, hsa-miR-4295, hsa-miR-454-3p, hsa-miR-520a-5p, hsa-miR-520b-3p, hsa-miR-520c-3p, hsa-miR-520d-5p, hsa-miR-520e-3p, hsa-miR-6884-5p, hsa-miR-708-3p
